# regulation of locomotion

Organism: Xenopus laevis
Source: Gene Ontology annotations
Aspect: biological process
Evidence codes: IEA electronic annotation

Any process that modulates the frequency, rate or extent of locomotion of a cell or organism.

Genes annotated directly: acts upstream of or within, IEA (6):
- chrm1.S (cholinergic receptor, muscarinic 1 S homeolog)
- htr1d.S (5-hydroxytryptamine (serotonin) receptor 1D, G protein-coupled S homeolog)
- chrm4.S (cholinergic receptor, muscarinic 4 S homeolog)
- chrm1.L (cholinergic receptor, muscarinic 1 L homeolog)
- chrm4.L (cholinergic receptor, muscarinic 4 L homeolog)
- itgb1.S (integrin subunit beta 1 S homeolog)

Further genes annotated to more specific terms (56):
abl1.S abl2.L abl2.S ap1ar.L ap1ar.S atoh7.L atoh7.S bmpr2.S camsap3.L cbll1.S ccdc125.L ccdc125.S ccr2.L cfap20.S cfap206.L clxn.S crk.L crk.S crkl.L crkl.S ctnnb1.L elp6.L ets1.L ets1.S fgf1.L
fgf2.L foxd1.L gas2l2.L gas2l2.S hace1.L il16.L itgb1bp1.S itgb3.L lama4.L lama5.L limch1.L meak7.L nsmf.L nsmf.S pik3cg.S plaa.S plxna3.L plxna4.L plxna4.S popdc1.L popdc1.S pten.L ptk2b.S srpx2.L stk10.S
thy1.L trim32.L vegfc.L vegfc.S znf703.L znf703.S

Identifier: GO:0040012
Parent terms: is a regulation of biological process
Regulates: regulates locomotion
Child terms with annotated genes: negative regulation of locomotion (7); positive regulation of locomotion (23); regulation of chemotaxis (7); regulation of cell motility (47)
